Organism: Homo sapiens
Source: Human Phenotype Ontology gene annotations

Genes in whose patients this phenotype was looked for and not seen (3):
- ABCC1 (ATP binding cassette subfamily C member 1 (ABCC1 blood group)): hearing loss, autosomal dominant 77 (OMIM:618915, 0/13)
- CCDC50 (coiled-coil domain containing 50): autosomal dominant nonsyndromic hearing loss 44 (OMIM:607453, 0/1)
- THOC1 (THO complex subunit 1): autosomal dominant nonsyndromic deafness 86 (OMIM:620280, 0/1)

Further genes annotated to more specific terms (78):
KCNJ10, AKT1, POU3F4, AIFM1, DOT1L, KMT2D, ESPN, SOX10, MT-TS2, HRAS, PCDH15, OTX2, SLC26A4, EYA1, MYO7A, DDX11, SOS1, SPRED2, RRAS, SETBP1, TIMM8A, PTPN11, MAFB, POLR1C, FGF3,
MRAS, MAP3K7, SIX1, RRAS2, KDM6A, AHDC1, RAF1, NEUROG1, CDH23, HAAO, SIX5, USH1G, KRAS, PEX6, BRAF, SOS2, FGFR2, HARS1, GREB1L, ARSG, LZTR1, RASA2, USH1C, ESRP1, SEMA3E,
ZSCAN10, NDP, FOXI1, POLR1B, CEP78, SRCAP, PRRX1, RIT1, TWIST1, USP48, ATP6V1B1, SALL4, COCH, NRAS, TCOF1, DHRSX, ORC1, PI4KB, CLRN1, CBL, CHD7, FOXP2, FGFR3, POLR1D, EBF3,
CHN1, COL4A6, ANKH

Phenotype: Abnormal inner ear morphology
A structural anomaly of the internal part of the ear.
Identifier: HP:0011390
Synonyms: Morphological abnormality of the inner ear
Parent terms: is a Abnormality of the inner ear
Child terms with annotated genes: Abnormal cochlea morphology (33); Aplasia/Hypoplasia of the inner ear (11); Abnormal morphology of the vestibule of the inner ear (37); Abnormality of the internal auditory canal (18); Abnormal inner ear nerve morphology (5)
